mir-29
Sus scrofa, miEAA, miRBase Family precursor

microRNAs (4):
ssc-mir-29a, ssc-mir-29b-1, ssc-mir-29b-2, ssc-mir-29c
